cell-cell fusion
Candida dubliniensis CD36, Gene Ontology annotations

A cellular process in which two or more cells combine together, their plasma membrane fusing, producing a single cell. In some cases, nuclei fuse, producing a polyploid cell, while in other cases, nuclei remain separate, producing a syncytium.

Identifier: GO:0140253
Synonyms: cell cell fusion; plasma membrane fusion
Parent terms: is a cellular process
Child terms with annotated genes: cytogamy (6)
Aspect: biological process
Evidence codes: IEA electronic annotation

Genes annotated directly (1):
- SLM2 (phosphatidylinositol 4,5-bisphosphate-binding protein): acts upstream of or within, IEA

Further genes annotated to more specific terms (5):
CD36_21070, CD36_26170, CD36_41840, MYO2, PFY1
